Organism: Homo sapiens
Source: Harmonizome dataset DISEASES Text-mining Gene-Disease Association Evidence Scores
Set type: disease
Association: gene-disease associations from automated text-mining of biomedical literature
Measurement: association by text-mining

Genes (52):
CLEC18C, CLEC18A, FUS, DDIT3, CTAG1A, CTAG1B, EWSR1, DNPH1, ZFTA, TLCD3A, EIF3M, MDM2, BCL2L13, MRTFB, MAGEA9B, MAGEA9, ACRBP, CDK4, PRAME, ZIC1, PAX7, ST13, CTAG2, BAGE2, CD99,
PAX3, ETV1, PLAG1, SNAP23, MCF2, TP53, MAGEA1, SRSF2, CEBPB, NCOA2, RBL2, JUND, PML, CFD, SMARCB1, IGF1R, MAGEA3, CD34, APPL1, CCND3, CCND2, F2R, EIF4EBP1, PIDD1, MIB1,
FOXO1, MYOD1

Set: cellular myxoid liposarcoma
